Organism: Homo sapiens
Source: Rat Genome Database disease ontology annotations
Evidence codes: IEP expression pattern

Genes annotated directly (1):
- HP (haptoglobin): IEP PMID:19023114; IEP PMID:21595649

Disease: Sickle Cell Trait
The condition of being heterozygous for hemoglobin S.
Identifier: DOID:9005828
Synonyms: Sickle Cell Traits
Parent terms: is a sickle cell disease
